Organism: Rattus norvegicus
Source: Gene Ontology annotations
Aspect: cellular component
Evidence codes: IDA direct assay; IEA electronic annotation; ISO sequence orthology

Genes annotated directly (7):
- Ide (insulin degrading enzyme): part of, IDA PMID:9000694
- Psmc4: part of, IDA PMID:18986984
- Psmc5: part of, IDA PMID:18986984
- Psmc6: part of, IDA PMID:18986984
- Psmd14: part of, IDA PMID:19609968
- Ubqln4 (ubiquilin 4): colocalizes with, IEA | part of, ISO
- Uchl5 (ubiquitin C-terminal hydrolase L5): part of, IDA PMID:19609968

GO term: cytosolic proteasome complex
A proteasome complex found in the cytosol of a cell.
Identifier: GO:0031597
Parent terms: is a proteasome complex; part of cytosol
